Organism: Danio rerio
Source: Alliance of Genome Resources disease annotations
Evidence codes: IEA electronic annotation

Associated genes (1):
- tenm4 (teneurin transmembrane protein 4): implicated via orthology, IEA based on TENM4 (Hsa)

Disease: essential tremor 5
An essential tremor that has material basis in heterozygous mutation in the TENM4 gene on chromosome 11q14.1.
Identifier: DOID:0111432
Synonyms: ETM5; hereditary essential tremor 5; TENM4-RELATED CONDITION
Parent terms: is a autosomal dominant disease; is a essential tremor
